endocrine system disorder
Homo sapiens, GenCC gene-disease validity submissions

Identifier: MONDO:0005151

Genes (1):
- EBF2 (EBF transcription factor 2): limited (autosomal dominant, Broad Center for Mendelian Genomics) PMID:12466206 PMID:28428261
